Organism: Homo sapiens
Source: ChEA3 tissue library, hematopoietic
Content: genes co-expressed with the factor in samples of this tissue

Co-expressed genes (300):
MAZ, ATXN2L, ZNF598, SF3A2, HDGF, DCAF15, PRRC2A, SCAF1, KHSRP, REXO1, NELFB, TRAF7, ERF, SENP3, HNRNPUL1, BAG6, HIRA, PTBP1, FURIN, NACC1, PSMD3, HNRNPUL2-BSCL2, HNRNPL, SDF4, ANAPC2,
SLC7A5, ZNF768, RALY, EEF2, MGAT4B, EIF4G1, KLF16, PPP6R1, GSK3A, U2AF2, SCYL1, CDC34, MTA1, NDOR1, HMGA1, UBALD1, UBE2M, RPS2, ARHGDIA, YKT6, KDM5C, CLPTM1, MTA2, CNOT3, PRR12,
GNB2, FZR1, EIF4H, RBM42, CARM1, ACTN4, SCRIB, MTSS2, H2AX, DAZAP1, ARHGEF2, SART1, ESRRA, GANAB, SLC4A2, NEURL4, UBTF, TTLL12, PTPN23, FBXL19, RP11-343C2.11, RAB35, TRIM28, SLC1A5, ELK1,
CCDC106, VARS1, ATAD3A, SH3BP5L, SREBF1, TELO2, CIC, UBE2S, TMUB1, CSNK1G2, CALM3, PRPF19, AKT1, EIF5A, TSC22D4, STK11, WDTC1, YBX1, FKBP8, HSF1, CEP131, POLR2A, MAF1, EMD, PKN1,
DNM2, SEC61A1, STK40, PLEKHM2, PIM1, SREBF2, LMNB2, APH1A, USP20, PCBP1, ATP1A1, NOP9, RP11-958N24.1, AP3D1, DVL1, ZBTB12, CCDC71L, ATP2A2, TLE5, ZNF865, PNPLA2, SF3A1, AC005943.2, PPP1R9B, GJD3,
DGCR2, PCYT2, PBX2, TMEM259, PHRF1, DDX54, ABHD16B, ABHD17A, LRFN4, POM121, WDR5, PPAN-P2RY11, PPDPF, MARK2, PIEZO1, PCNX3, LONP1, ZNF653, CHPF2, NSMF, NCOR2, FDXR, LRP5, NFE2L1, SH3GLB2,
ARVCF, TMEM250, KIFC1, PGAP6, RP11-1212A22.1, ATXN7L3, SLC2A4RG, LRRC59, CLUH, RAB5C, PPP3R1, MAP2K2, GATAD2A, PKD1P1, TMEM63B, CAPN15, INPPL1, UPF1, CLCN7, ILF3, CCAR2, LDB1, NUTM2A, CTC-281F24.5, USP19,
IRAK1, MED25, SNAPC2, NOP53, INTS1, ISY1-RAB43, CHERP, GNB1, SRRT, USP5, CENPB, SBF1, INO80E, DYNLL2, HNRNPUL2, AP2A1, SURF4, SERPINH1P1, MAP7D1, FOXO4, GRK6, FBRS, CLASRP, STRN4, BSG,
DOT1L, HNRNPM, ATN1, SRRM2, HNRNPK, CHMP4B, RAC3, HK1, RAVER1, EDC4, IDH2, MFN2, SBNO2, CHTF8, SRCAP, HCFC1, SNRNP70, SLC7A1, ZNF316, LAMP1, SND1, MYH9, BBC3, SSBP4, CAPN1,
PNPLA6, PCSK4, RNF187, NUCB1, ZNF646, ZNF219, NFKBIL1, RAB40C, TMEM129, IKBKGP1, HYOU1, CDT1, ARFGAP1, BTBD2, DNAJC5, KMT2D, SLC39A7, ZNF787, SF1, TAOK2, LYL1, RPL23AP42, NUP210, MED16, TMEM102,
ZDHHC8, LMNB1, SLC52A2, EIF4A1, SESN2, LMF2, P4HB, TNRC18, DLST, RPS2P5, AP1S1, GRK2, CBARP, USF2, MKNK2, LSM14B, ZC3H3, WDR81, ALX3, DPP7, MCM2, PPP1R12C, MAML1, UNC13D, EIF3B,
CTU1, CPTP, THRA, ATP13A1, NUTM2D, SPINDOC, BOP1, SLC25A10, RCC2, IMPDH1, POLDIP2, SMG5, INO80B-WBP1, AMDHD2, ISOC2, FSCN1, DGKZ, AP1B1, ECI1, KLF13, TLN1, ACIN1, YWHAG, RAI1, LEMD2

Transcription factor: ZNF777 (zinc finger protein 777)
